Transcription factor: ZNF410 (zinc finger protein 410)
Species: Homo sapiens
Database: ChEA3 tissue library, pancreas
Content: genes co-expressed with the factor in samples of this tissue

Co-expressed genes (300):
ASNSD1, SLC71A1, RTCB, PNPLA8, DNTTIP2, MIS12, MOAP1, CAPZA2, FBXL5, TMED2, UPRT, OSCP1, TVP23B, SBDSP1, ZNF622, KANSL2, POLR3F, ISCA1, FASTKD2, ZNF415, COQ10B, PSMD7, RP11-26J3.4, SLC25A32, RAB18,
SMU1, IPPK, CDKN2AIP, PPP2CA, BMAL1, BAG5, GHITM, ZNF77, POLR2M, EAF1, WTAP, SHLD3, SEC22C, TYW2, TASP1, SP4, MYNN, CRY1, TAF7, PITHD1, TRIM39, RANBP6, STX12, RIOK2, RFK,
IFT57, VAPA, PELO, TOGARAM1, SLC30A9, DBR1, E2F6, PPP3CC, HNRNPH2, ZBTB6, SCFD1, DNAJB14, YIPF5, SARAF, CNOT7, KBTBD4, RP11-863K10.4, COPS3, TMEM39A, GSKIP, ZNF287, UFM1, PRELID3B, ZNF398, NANP,
SRPRB, TSNAX, ABHD17B, SHQ1, USP38, JKAMP, CGRRF1, XRCC6, PRMT9, SAR1A, UBE3A, NECAP1, H3-3B, ZNF658, AAGAB, FBXO33, SNX2, ABHD5, SLC25A12, DNAJC27, NKIRAS1, ZRANB1, SELENOT, MTMR6, ZUP1,
ZNF165, UBE2W, RPS9P1, GNPDA2, DYNLT3, ZNF79, DNAJB9, ZNF627, KLHL11, TBC1D23, TMEM167B, INTS10, CCNC, GTF2B, ZNF304, ZNF24, IFIT5, PGGT1B, PCDHAC1, IFT88, HSPA13, ARHGAP12, TMEM38B, BZW1, OXSM,
BTBD8, ATP6V1H, SAXO2, SLC35B1, SRP54, ZBTB43, TIPARP, GYG1, GALK2, NRBF2, HIGD1A, MCPH1, SBDS, ZNF433, SPATA7, ZNF473, CSRNP1, APMAP, LIN7C, CYLD, TSN, TBK1, DRG1, PIGA, INTS12,
RAB2A, ZNF35, PRKAG1, BCLAF1, SUCO, GOLGA5, ATG4A, TTC8, FUCA2, GPBP1, AKIRIN1, PSMD14, MSANTD4, TPST1, HERPUD1, SLC25A38, TRMT61B, ACMSD, ZNF614, AZI2, RP11-1415C14.4, CIPC, RNF14, DNAJC3, COG3,
WDSUB1, TRIM23, LEKR1, MCM9, IDH3A, CSNK1A1, MAPRE1, HSF2, MORF4L2, PTCHD3P1, THUMPD3, GNL3, CLGN, DNAJB11, EIF4E, SLC25A46, DYNC1I1, ZFP37, POLR2C, APOBEC4, CEBPG, MAGT1, HOMER1, ARMCX5, AZIN1,
LRRC9, MRAP2, MID2, MLF1, PEX2, BBS4, PLEKHF2, RBM45, DCD, C8orf44-SGK3, PSMD6, EPC2, PLRG1, RGS22, ATAD1, PPP6C, TRAPPC13, CNBP, ZNF222, IL13RA2, RP11-500M8.7, LMBRD1, DNAJA2, ATMIN, CMTM6,
RSPH14, TMX4, CCDC126, ARMC2, APBB1, RSL24D1, SARS1, HBP1, SNIP1, GNAI3, LIN52, STARD3NL, RNF13, LLNLR-285B5.1, SMARCE1, RPL7P19, CFAP20, BLTP3B, SMG8, BRF2, THAP9, PPP4R2, FBXO21, FAM169A, ZNF699,
ANKRA2, CFAP210, PSMD10, ZNF658B, IGLL3P, ING3, PEX12, ZNF639, METTL14, ARFGAP3, ARL8B, MARCHF7, TBC1D15, MUL1, UBE2D3, HSPA14, TRMO, ZZZ3, RLF, DDX24, YTHDF2, ATP5F1A, EFL1, FASTKD1, RDH11,
RBM11, IFT70A, RBMXL1, IMPA1, RP11-724O16.1, SRSF3, TOPORS, GPRASP2, SELENOI, ZSCAN12, ST7, KBTBD6, ZC3H12C, TMEM87A, C3orf38, NEIL2, MMADHC, C9orf72, ZNF136, CMTR2, CNOT8, ARMCX1, TRUB1, PRKRA, OSER1
